Organism: Rattus norvegicus
Source: miRDB v6.0
Method: targets predicted by MirTarget, scored from 50 to 100; a score above 80 is most likely real

Predicted targets, score 80 to 90 (14):
- Tmem127 (transmembrane protein 127)
- Naa60 (N(alpha)-acetyltransferase 60, NatF catalytic subunit)
- Shprh (SNF2 histone linker PHD RING helicase)
- Rce1 (Ras converting CAAX endopeptidase 1)
- Dpysl4 (dihydropyrimidinase-like 4)
- Ndrg2 (NDRG family member 2)
- Akr1c3l1 (aldo-keto reductase family 1 member C3-like 1)
- Trpc4ap (transient receptor potential cation channel, subfamily C, member 4 associated protein)
- Cd2bp2 (Cd2 (cytoplasmic tail) binding protein 2)
- Pdk1 (pyruvate dehydrogenase kinase 1)
- Cp (ceruloplasmin)
- 6030498E09Rikl (RIKEN cDNA 6030498E09 gene like)
- Kcnj6 (potassium inwardly-rectifying channel, subfamily J, member 6)
- Gpm6a (glycoprotein m6a)

Predicted targets, score 90 to 100 (5):
- En2 (engrailed homeobox 2)
- Tmem260 (transmembrane protein 260)
- Garre1 (granule associated Rac and RHOG effector 1)
- Cxcl13 (C-X-C motif chemokine ligand 13)
- Tns3 (tensin 3)

microRNA: rno-miR-708-5p
